Embryonic Lethality Before Implantation, Incomplete Penetrance MP:0011104
Mus musculus, Enrichr library MGI Mammalian Phenotype Level 4 2024

Set type: genes associated with a phenotype
Resource: http://www.informatics.jax.org/

Genes (25):
Alppl2, Cdc20, Ddah1, Glul, Gnl3, Hmces, Impdh2, Ints15, Kif11, Kif22, Kpna7, Lifr, Lrp6, Matr3, Mcl1, Mcm10, Pax6, Pik3cb, Pikfyve, Polr2m, S100a8, Tada3, Tpt1, Uba3, Wee1
